Transcription factor: ZNF189 (zinc finger protein 189)
Species: Homo sapiens
Database: ChEA3 tissue library, liver
Content: genes co-expressed with the factor in samples of this tissue

Co-expressed genes (300):
FLRT3, PLEKHH1, PWWP3B, SMARCA1, AFP, SERPINA7, ELP1, SPINK1, VN1R51P, RPS6KA3, ZNF223, SLC1A3, TCAF1, AK4, OCLN, CAPN12, ANAPC4, AFDN, KLB, CAPRIN2, MFSD6L, RP11-420K14.1, SOS1, MAGED4B, MERTK,
LGI4, HNRNPA1P27, COL4A5, S100A13, MS4A18, MIER3, GPC3, NAP1L4P1, FYRD1, HOOK3, C5, NCAPD2P1, RP3-407E4.2, DRAXINP1, RP11-599B13.9, A2M, GAS2L1P2, HSP90B1, AC078899.3, CXCL17, PDIA4, ZRANB3, JADE3, ZNF614, RTL9,
COL4A6, CASK, PTPRM, CLSTN3, ZNF761, MAGED1, CRELD1, FLRT2, PRSS46P, PDIA6, EBF4, CEACAM19, ZNF204P, YTHDC1, TRIM24, GGT3P, KPNA3, MANF, SKP2, ZNF558, NRDC, GGTLC5P, PKDCC, F11R, RGPD6,
PDIA3, OFD1, OCRL, ZMYM3, UGT3A2, FAM9A, TBC1D3K, PRPF39, HSPA5, RAB15, ZBTB40, ATP2A2, ZG16, RAB17, HYOU1, MOSPD1, LAMA1, RCBTB1, REEP1, NEU1, RP11-417L14.1, PHF8, RAB5B, OR8Q1P, SPINT1,
HS6ST2, CNOT11, TSPYL2, VSTM5, DNAJB11, GSTA2, PGF, PARM1, CTPS2, ZNF160, SCARB2, HNRNPA1P64, SLC25A36, CTD-2331H12.5, OTX2, FGB, SIPA1L1, CACHD1, MOV10, CYMP, AC226119.4, ASXL1, RPRM, RFX6, GOLM1,
UNC93A, SCMH1, PDIA5, ZNF177, IHH, FOXA1, FNBP4, P2RY6, PDCL3P4, VCAM1, UBE4A, SEC31A, MST1, PGM3, CLDN18, DUSP13B, LCN9, OOSP2, MOB3B, RP11-560L11.1, TMEM50B, MEP1A, ZNF211, TTC17, UBE2Q2,
GGTLC3, SYTL5, NT5C2, CDH1, ZNF165, SSXP10, PPP4R3A, LL0XNC01-131B10.2, CRELD2, PLA2G1B, ACSL4, ZDHHC9, STX3, TUT4, CH17-248H7.2, FZD5, ZNF391, HEPH, MIA-RAB4B, H2AP, FAM220CP, LGR4, CHKA, CCNYL1, SURF4,
HMGCR, SMPX, STT3B, CANX, RBM6, CBX3P6, PRKCSH, SI, ZSCAN12P1, MORF4L2, SUCO, TMEM255A, RP5-1187M17.10, TDP2, DNAJC3, PITX2, IDH1, IL36G, RPN2, ATP1B1, CALR, IGSF3, SEL1L, NFRKB, LNX2,
CPT1B, MYSM1, SALL4, RFPL3, AC013268.3, SYT6, CGN, ALOX15B, GRK3, NUDT9, MYF6, ENPP7P9, HACD2, MAN2A1, DOCK3, DCAF5, HERPUD1, SNTB1, EDA, TNFRSF10B, ESRP1, ITLN2, ELL2, RAD23B, CAPN14,
MIS12, ADGRD1, RP11-114H24.2, RRBP1, RCC2P6, RBM11, SEC24A, PVR, ALOX12B, CTD-2503O16.1, CDS1, ZNF224, CDH2, F2RL1, MYO3A, SLC9A6, ROBO2, TMEM41B, SOAT2, RNF128, BIN1, BCORL1, HMGB3P31, CTSV, ZNF419,
IGF2BP2, GGA3, ASRGL1, PRKAB2, RGL3, CPE, SORCS3, RP11-366M4.14, ENTREP2, SETD6P1, TDRD7, ERP44, ZNF711, KLHL13, TENT5A, KDM6A, FAM174B, NEU3, DPY19L3, NEDD4L, RBM39, MANBA, PLXNC1, SLC7A6, GANAB,
ZNF841, UBXN4, PTP4A1, ZNF615, KDM5C, TBL1X, CCDC120, RP11-134F2.8, ZSCAN4, LRRC1, GBF1, ZFX, TOP3B, GSTA8P, SH3RF2, IGSF1, BATF3, KCND1, DAGLA, FBXO11, TFCP2L1, FAF2, KCNJ16, PSEN1, MSTO1
